GO term: platelet dense tubular network membrane
Species: Bos taurus
Database: Gene Ontology annotations
Description: The lipid bilayer surrounding the platelet dense tubular network.
Identifier: GO:0031095
Parent terms: is a bounding membrane of organelle; part of platelet dense tubular network
Aspect: cellular component
Evidence codes: IEA electronic annotation; ISS sequence or structural similarity

Genes annotated directly (2):
- DMTN (dematin actin binding protein): located in, ISS; IEA
- EHD1 (EH domain containing 1): located in, IEA
